stigma development
Arabidopsis thaliana, Gene Ontology annotations

The process whose specific outcome is the progression of the stigma over time, from its formation to the mature structure. The stigma is the pollen-receptive surface of a carpel or group of fused carpels, usually sticky.

Identifier: GO:0048480
Parent terms: is a developmental process involved in reproduction; is a plant gross anatomical part developmental process; part of carpel development
Aspect: biological process
Evidence codes: IBA biological aspect of ancestor; IGI genetic interaction; IMP mutant phenotype; ISS sequence or structural similarity

Genes annotated directly (6):
- NGA1 (AP2/B3-like transcriptional factor family protein): involved in, IGI with HEC2, HEC1 PMID:34586419; IBA
- SCI1 (splicing regulatory glutamine/lysine-rich-like protein): involved in, IMP PMID:25443839; ISS; IBA
- NGA4 (AP2/B3-like transcriptional factor family protein): involved in, IBA
- NGA3 (AP2/B3-like transcriptional factor family protein): involved in, IGI with HEC2, HEC1 PMID:34586419; IBA
- DL1 (dynamin-like protein): involved in, IMP PMID:18344418
- CYP94B3 (cytochrome P450, family 94, subfamily B, polypeptide 3): acts upstream of or within, IMP PMID:21576464
